Gene set: Stromal cell:Bone Marrow
Species: Homo sapiens
Database: Enrichr library CellMarker Augmented 2021
Set type: marker genes of a cell type
Resource: http://biocc.hrbmu.edu.cn/CellMarker/

Genes (13):
ALCAM ANPEP CD34 CD44 ENG ITGA1 ITGB1 MCAM MME NGFR NT5E PTPRC THY1
